Organism: Homo sapiens
Source: Enrichr library SubCell BarCode
Set type: proteins located in a subcellular compartment
Resource: http://www.subcellbarcode.org/

Genes (89):
- STING1 (stimulator of interferon response cGAMP interactor 1)
- MRPS7 (mitochondrial ribosomal protein S7)
- LOXL2 (lysyl oxidase like 2)
- NHERF2 (NHERF family PDZ scaffold protein 2)
- CNP (2',3'-cyclic nucleotide 3' phosphodiesterase)
- MRPS18B (mitochondrial ribosomal protein S18B)
- DDR1 (discoidin domain receptor tyrosine kinase 1)
- PALM (paralemmin)
- COBL (cordon-bleu WH2 repeat protein)
- NRCAM (neuronal cell adhesion molecule)
- SDF2 (stromal cell derived factor 2)
- PDZD8 (PDZ domain containing 8)
- MRPS35 (mitochondrial ribosomal protein S35)
- ALG1 (ALG1 chitobiosyldiphosphodolichol beta-mannosyltransferase)
- EPHA4 (EPH receptor A4)
- EPHB3 (EPH receptor B3)
- MUC2 (mucin 2, oligomeric mucus/gel-forming)
- BCAM (basal cell adhesion molecule (Lutheran blood group))
- CUX1 (cut like homeobox 1)
- SCUBE2 (signal peptide, CUB domain and EGF like domain containing 2)
- B2M (beta-2-microglobulin)
- PCDH1 (protocadherin 1)
- NEO1 (neogenin 1)
- TPRN (taperin)
- SACK1F (scaffolding CK1 anchoring protein F)
- EFNA4 (ephrin A4)
- DNAJC10 (DnaJ heat shock protein family (Hsp40) member C10)
- MRPS2 (mitochondrial ribosomal protein S2)
- LTBP1 (latent transforming growth factor beta binding protein 1)
- MRPL42 (mitochondrial ribosomal protein L42)
- MRPS9 (mitochondrial ribosomal protein S9)
- MRPL49 (mitochondrial ribosomal protein L49)
- DNAJB11 (DnaJ heat shock protein family (Hsp40) member B11)
- ATL1 (atlastin GTPase 1)
- SEMA6B (semaphorin 6B)
- ZNF281 (zinc finger protein 281)
- SUSD2 (sushi domain containing 2)
- RYK (receptor like tyrosine kinase)
- NOTCH3 (notch receptor 3)
- CMTM4 (CKLF like MARVEL transmembrane domain containing 4)
- PDIA5 (protein disulfide isomerase family A member 5)
- ADAMTS19 (ADAM metallopeptidase with thrombospondin type 1 motif 19)
- MRPS11 (mitochondrial ribosomal protein S11)
- AGPAT1 (1-acylglycerol-3-phosphate O-acyltransferase 1)
- TMEM260 (transmembrane protein 260)
- THAP5 (THAP domain containing 5)
- RALB (RAS like proto-oncogene B)
- ARHGAP21 (Rho GTPase activating protein 21)
- CD44 (CD44 molecule (IN blood group))
- ROBO1 (roundabout guidance receptor 1)
- MRPL40 (mitochondrial ribosomal protein L40)
- NECTIN4 (nectin cell adhesion molecule 4)
- DLG5 (discs large MAGUK scaffold protein 5)
- SLC34A3 (solute carrier family 34 member 3)
- PTPRF (protein tyrosine phosphatase receptor type F)
- MRPS18A (mitochondrial ribosomal protein S18A)
- MRPL2 (mitochondrial ribosomal protein L2)
- FAM174A (family with sequence similarity 174 member A)
- MRPS10 (mitochondrial ribosomal protein S10)
- HLA-DRB1 (major histocompatibility complex, class II, DR beta 1)
- CAVIN1 (caveolae associated protein 1)
- MRPS16 (mitochondrial ribosomal protein S16)
- TMCC3 (transmembrane and coiled-coil domain family 3)
- LAMC1 (laminin subunit gamma 1)
- SLC47A1 (solute carrier family 47 member 1)
- MGST2 (microsomal glutathione S-transferase 2)
- NPR1 (natriuretic peptide receptor 1)
- MRPS5 (mitochondrial ribosomal protein S5)
- MRPS14 (mitochondrial ribosomal protein S14)
- MRPL18 (mitochondrial ribosomal protein L18)
- PTPRK (protein tyrosine phosphatase receptor type K)
- FGFRL1 (fibroblast growth factor receptor like 1)
- AMER1 (APC membrane recruitment protein 1)
- SIPA1L3 (signal induced proliferation associated 1 like 3)
- P3H1 (prolyl 3-hydroxylase 1)
- PLA2G12A (phospholipase A2 group XIIA)
- MRPS34 (mitochondrial ribosomal protein S34)
- ATRAID (all-trans retinoic acid induced differentiation factor)
- ANO9 (anoctamin 9)
- CD59 (CD59 molecule (CD59 blood group))
- LOXL1 (lysyl oxidase like 1)
- DAG1 (dystroglycan 1)
- C1orf21 (chromosome 1 open reading frame 21)
- MRPS22 (mitochondrial ribosomal protein S22)
- NUMB (NUMB endocytic adaptor protein)
- DLST (dihydrolipoamide S-succinyltransferase)
- STC1 (stanniocalcin 1)
- PCDH7 (protocadherin 7)
- NGRN (neugrin, neurite outgrowth associated)

Gene set: MCF7 Secretory S3 30609389
